GO term: response to epinephrine
Species: Rattus norvegicus
Database: Gene Ontology annotations
Description: Any process that results in a change in state or activity of a cell or an organism (in terms of movement, secretion, enzyme production, gene expression, etc.) as a result of an epinephrine stimulus. Epinephrine is a catecholamine that has the formula C9H13NO3; it is secreted by the adrenal medulla to act as a hormone, and released by certain neurons to act as a neurotransmitter active in the central nervous system.
Identifier: GO:0071871
Synonyms: response to adrenaline stimulus; response to epinephrine stimulus
Parent terms: is a response to chemical
Child terms with annotated genes: cellular response to epinephrine stimulus (14)
Aspect: biological process
Evidence codes: IEP expression pattern

Genes annotated directly (7):
- Abl1 (ABL proto-oncogene 1, non-receptor tyrosine kinase): involved in, IEP PMID:2166578
- Drd4 (dopamine receptor D4): involved in, IEP PMID:19482058
- Fcgr1a (Fc gamma receptor 1A): involved in, IEP PMID:18756515
- Gsk3b (glycogen synthase kinase 3 beta): involved in, IEP PMID:16934435
- Penk (proenkephalin): involved in, IEP PMID:8784263
- Ppargc1a (PPARG coactivator 1 alpha): involved in, IEP PMID:19221126; IEP PMID:22496244
- Rnls (renalase, FAD-dependent amine oxidase): involved in, IEP PMID:18299506

Further genes annotated to more specific terms (14):
- Fdx1 (ferredoxin 1)
- Srd5a1 (steroid 5 alpha-reductase 1)
- Ryr2 (ryanodine receptor 2)
- Pklr (pyruvate kinase L/R)
- Slc9a1 (solute carrier family 9 member A1)
- Star (steroidogenic acute regulatory protein)
- Pde4d (phosphodiesterase 4D)
- Pde4b (phosphodiesterase 4B)
- Kcnq1 (potassium voltage-gated channel subfamily Q member 1)
- Nos1 (nitric oxide synthase 1)
- Atp2b4 (ATPase plasma membrane Ca2+ transporting 4)
- Adipoq (adiponectin, C1Q and collagen domain containing)
- Akap6 (A-kinase anchoring protein 6)
- Sirt2 (sirtuin 2)
